Organism: Candida dubliniensis CD36
Source: Gene Ontology annotations
Aspect: molecular function
Evidence codes: IEA electronic annotation

Genes annotated directly: enables, IEA (6):
CD36_34765, CD36_65470, COX15, SDH2, CYT1, CD36_16550

Further genes annotated to more specific terms (7):
CD36_81460, CD36_08120, FESUR1, CD36_35150, ALI1, NDH51, CD36_51810

GO term: electron transfer activity
A molecular function representing the directed movement of electrons from one molecular entity to another, typically mediated by electron carriers or acceptors, resulting in the transfer of energy and/or the reduction-oxidation (redox) transformation of chemical species. This activity is fundamental to various biological processes, including cellular respiration and photosynthesis, as well as numerous enzymatic reactions involved in metabolic pathways.
Identifier: GO:0009055
Parent terms: is a molecular_function
Child terms with annotated genes: cytochrome-c oxidase activity (2); electron-transferring-flavoprotein dehydrogenase activity (1); NADH dehydrogenase (ubiquinone) activity (4)
